# Colon HRA-19 PDB:201059 HRA-19 CRC65

Organism: Homo sapiens
Source: Enrichr library ProteomicsDB 2020
Set type: proteins with high abundance in a cell line or tissue by mass spectrometry
Resource: https://www.proteomicsdb.org/

Genes (411):
ABCC3, ABHD10, ABRACL, ACAA2, ACAT1, ACAT2, ACOT11, ACSL5, ACSS2, ADCK5, AFF4, AGMAT, AGPAT2, AHDC1, AKAP1, AKR7A3, ALDH1A1, ALDH2, ALDOC, ALG9, ANKRD22, ANKRD54, ANKS4B, ANXA11, ANXA4,
ARHGAP18, ARHGAP26, ARHGAP32, ARHGAP35, ARHGEF10L, ARHGEF35, ARHGEF5, ARID5B, ASB9, ASL, ASXL2, ATG2A, ATG9A, ATP10B, ATP1A1, ATP1B1, ATP5ME, ATP8B1, BAD, BARD1, BCKDHA, BCL2L15, BCOR, BKGD, BRMS1,
BTN2A1, C19orf33, C1orf116, C2orf72, CA12, CASK, CASZ1, CCDC28A, CDC42EP2, CDC42EP4, CDC50B, CDH1, CDH17, CDK8, CES2, CHCHD1, CHDH, CHMP4C, CKB, CKMT1B, CLDN3, CLDN4, CLMN, CLPP, CLSTN1,
CLTB, CMC2, CNDP2, CNNM4, COBL, COBLL1, COQ5, CORO7, COX17, COX19, COXFA4L3, CPS1, CPT1A, CRYL1, CTNNA1, CTNNB1, CTNND1, CTTN, CXADR, CYP2S1, DBI, DCTPP1, DDAH1, DDR1, DGAT1,
DHRS11, DLG3, DNAJC5, ECH1, EFHD1, EFNB1, EFNB2, EHHADH, ELF3, ELMO3, EPB41L2, EPCAM, EPHX2, EPS8, EPS8L3, ERCC5, ETHE1, FAAH, FABP1, FAM162A, FAT1, FBXO11, FBXW9, FCER1G, FCHSD1,
FDPS, FERMT1, FGD4, FLVCR1, FOXP1, FPGT, FRK, FUT4, FXYD3, GALNT4, GCHFR, GIPC2, GLCE, GMDS, GOLIM4, GORAB, GORASP1, GPA33, GPSM2, GSTP1, GTF2IRD1, HAAO, HDHD3, HEBP1, HECA,
HEPH, HEXB, HGD, HIBCH, HKDC1, HNF4A, HNMT, HSD17B2, ICA1, IDH1, IFNGR1, IRF2BP2, IRF6, IRS2, ITFG2, ITGB8, IVD, JAG1, JPH1, KDM3A, KIAA1191, KIAA1586, KIAA1671, KIF13B, KIF16B,
KIF3B, KIRREL1, KLC4, KLF5, KRAS, KRT20, KRT79, KRTCAP3, LAD1, LARP6, LATS1, LGALS3, LGALS3BP, LGALS4, LIMA1, LLGL2, LMAN2, LMO7, LMTK2, LPIN2, LRP10, LRRC1, LSS, LTBR, LYST,
MAGI3, MANBAL, MANSC1, MAOA, MAPK13, MARCKS, MAST4, MAT2B, MCCC1, ME1, MED11, MET, MGAT4B, MPC2, MPZL1, MPZL2, MRPL42, MSI2, MTFMT, MTRF1L, MUC13, MVK, MVP, MYH14, MYO15B,
MYO1A, MYO1D, MYO5B, MYO6, NABP2, NBEAL1, NDEL1, NDFIP2, NDRG1, NDRG3, NDUFAF1, NEDD4, NEK3, NEO1, NEU1, NGEF, NHERF1, NHSL3, NRCAM, NUDT15, OCLN, OGDHL, PAM, PAPSS2, PARP4,
PCCA, PCCB, PCDH1, PCSK9, PCYT2, PDSS1, PDXDC1, PDXK, PDZD11, PEX5, PFKFB2, PFKFB4, PHF21A, PHYH, PIGN, PIK3C2B, PKP2, PLCB3, PLCD3, PLEK2, PLEKHA5, PLEKHA6, PLIN2, PLP2, PLS1,
PLXNB1, PM20D2, PMS2P11, PNPLA2, PNPO, POLI, POLRMT, PPA1, PPA2, PPFIA3, PPM1H, PRDX5, PREP, PRKAB2, PRR15, PRR15L, PRSS8, PTPRK, PYROXD1, R3HDM4, RAB17, RAB20, RALGAPA2, REPIN1, RERE,
REST, RGL2, RHPN2, RILP, RIPK3, RPP25, RTN3, S100A10, S100A14, SACK1B, SDCBP2, SEMA4B, SERINC3, SERINC5, SERPINB1, SERPINB6, SFT2D3, SFXN4, SH3D19, SHMT1, SHROOM3, SLC12A2, SLC12A7, SLC20A2, SLC25A35,
SLC27A2, SLC30A6, SLC31A1, SLC67A1, SLC6A6, SLC9A8, SLCO4A1, SMAD5, SNX30, SNX4, SOD3, SORD, SORL1, SOX9, SPHK2, SPINT1, SPINT2, SPRYD7, SQSTM1, ST14, STARD13, STXBP6, SULT1A3, SULT2B1, SYNJ2,
TACC2, TAX1BP3, TBC1D9B, TBX3, TEP1, TGFBR2, TJP2, TJP3, TMCC1, TMEM102, TMEM120A, TMEM128, TMEM135, TMEM161A, TMEM164, TMEM181, TMEM51, TMEM59, TMT1B, TNRC18, TNS4, TOM1L1, TP53, TPCN1, TPI1,
TPRN, TRERF1, TRIM2, TSC22D1, TSPAN15, TSPAN8, TTC19, TTC21B, TTC38, TUFT1, TWF1, TYW5, UBE2B, UBTD2, UCHL3, UGT1A6, UQCC4, UQCRC1, USH1C, USP40, USP54, VIL1, VMP1, VSNL1, YBX2,
YWHAB, YY1AP1, ZBTB2, ZBTB7B, ZDHHC20, ZDHHC3, ZFP62, ZNF511, ZNF629, ZNF703, ZNF773
